ZFP1 (ZFP1 zinc finger protein)
Homo sapiens, ChEA3 tissue library, liver

Content: genes co-expressed with the factor in samples of this tissue

Co-expressed genes (300):
GRAMD1C, KLKB1, GLYATL1, F11, DMGDH, PER3, ADH6, ZNF385B, GLYAT, AADAT, CYP4F3, ADH1B, MMUT, GBA3, ALDH6A1, NDRG2, AKR1D1, GYS2, EHHADH, FOLH1, TAPT1, DBT, ACSM5, ACBD5, MOGAT2,
TPPP2, FOLH1B, HSD17B13, PBLD, TUBE1, SLC38A4, FMO3, NT5DC1, SORD, GNE, IYD, SEPSECS, GLS2, HAO1, DHTKD1, BCKDHB, NUGGC, IMPA1, CBR4, GBP7, MPDZ, FMO4, ACADSB, CYP4V2, ALDH5A1,
CYP4F2, ATOSA, CAT, CYP39A1, SRD5A2, MTHFD1, SMIM14, EPB41L5, HAO2, ACSM3, IDO2, ALDH8A1, SLC10A1, UROC1, USH2A, SEC14L2, HOGA1, XDH, CEPT1, DPYS, PGM1, ADH1C, SLC35A3, ACOX2, RANBP3L,
SCP2, SLC6A12, ABCA8, CYP2C8, TMT1A, CDC14B, SLC47A1, RAPH1, GOLGA6A, CYP4A11, UPB1, SLC16A2, ACADL, VXN, FAM149A, ABCG2, CYP2C9, KCND3, ENTPD5, PON1, AQP9, IVD, MTARC2, GHR, SLC46A3,
ALDH9A1, PLG, ATP11C, PPP1R3B, ADHFE1, ABCA6, SLC35D1, EPHX2, SLC25A13, CTSO, PI4K2B, KMO, CYP2J2, SLC2A2, ADH1A, BHMT, SIRT5, APBA1, NAPEPLD, PRRG4, DCAF11, PRKAG2, F13B, KCNN2, AC005336.4,
BPHL, PAH, CYP4A22, ARID3C, TNFSF10, OGDHL, ADH4, SORL1, AFM, NADK2, RNASE13, PIPOX, ABAT, ST3GAL6, SFXN1, APOF, TMEM192, CYP4F12, ACSM2A, BAAT, RBL2, ABCA9, PAIP2B, SUCLG2, USP30,
MAT1A, BCHE, ELP2, DCUN1D4, FETUB, F9, SLCO1B3, CYP2A6, CMBL, ACOX1, CEP43, HSD17B6, CLPX, BHMT2, KLF12, NNT, THNSL1, ABCG8, C6, AGMO, ALDOB, HIBADH, ART4, N4BP2L1, LPA,
LRRC3, RUNDC3B, ABCC6P1, DMRTA1, DSG1, MTND4P20, ANO1, VIPR1, AR, DBH, FAM13A, ACADM, MASP1, CREBL2, SLC6A1, TTPA, PIGV, NR3C2, SLC22A25, HSD11B1, SLC27A5, AASS, ABCG5, CDO1, CCND2P1,
CTD-2299I21.1, PFKFB1, OTC, AZGP1P1, PANK1, SLC22A1, BBOX1, ARSD, LPAL2, SLCO1B1, CDH23, ZRANB1, FANCC, TPMT, ACSM2B, NR1I2, RDH16, C8A, SLC31A1, CHN2, CPEB3, HOMER2, PON3, DAO, ACMSD,
TUT7, MTMR4, TEF, ITCH, NHLRC3, SOX5, SARDH, SLC25A27, TMEM220, DPYD, SLC41A2, FGD4, DNAJC25, BIVM, GATM, UTS2B, PUS10, A1CF, ASPA, MTARC1, RP5-875O13.7, GCDH, TLCD4, RMDN2, C1RL,
COQ10A, ALDH2, FAM47E, MBL2, RIDA, TENM1, C8B, TOM1L1, AGBL2, KLHDC10, MTTP, AC006994.3, TTPAL, IQGAP2, MAOB, EPB41L4B, UGP2, USPL1, BDH1, ZNF680, SUOX, CPED1, IKZF5, TANGO6, MYCL,
RGN, SHMT1, ETNPPL, PIK3R1, CYP1A2, SERPINA4, GSTZ1, ALB, MCCC1, TDRD6, ZKSCAN1, SFXN2, SRD5A1, SLC28A1, PHLPP1, RPL5P30, C3P1, CGNL1, ABCC9, NAAA, APOL6, TDO2, PCK2, GNPNAT1, GOLGA6B
